Organism: Drosophila melanogaster
Source: FlyEnrichr library GO Biological Process GeneRIF Predicted zscore
Set type: genes predicted for the term from their co-expression with genes already linked to it

Genes (15):
- Ir25a (Ionotropic receptor 25a)
- Sec15 (Secretory 15)
- Khc (Kinesin heavy chain)
- Snmp1 (Sensory neuron membrane protein 1)
- Or47b (Odorant receptor 47b)
- Hsf (Heat shock factor)
- disp (dispatched)
- Or42b (Odorant receptor 42b)
- Or65a (Odorant receptor 65a)
- Orco (Odorant receptor co-receptor)
- ss (spineless)
- IKKepsilon (I-kappaB kinase epsilon)
- Fcp1 (TFIIF-interacting CTD phosphatase)
- dx (deltex)
- Or92a (Odorant receptor 92a)

Gene list: regulation of fatty acid metabolic process (GO:0019217)
